Disease: congenital nystagmus 1
Species: Rattus norvegicus
Database: Alliance of Genome Resources disease annotations
Description: A congenital nystagmus that has material basis in mutation in the FRMD7 gene (FERM domain-containing-7) on chromosome Xq26.
Identifier: DOID:0111790
Synonyms: congenital motor nystagmus; congenital motor nystagmus 1; FRMD7-related condition; FRMD7-RELATED DISORDERS; FRMD7-related infantile nystagmus; NYS1
Parent terms: is a X-linked recessive disease; is a congenital nystagmus
Evidence codes: IEA electronic annotation

Associated genes (1):
- Frmd7 (FERM domain containing 7): implicated via orthology, IEA based on FRMD7 (Hsa), Frmd7 (Mmu)
